Organism: Bos taurus
Source: Gene Ontology annotations
Aspect: biological process
Evidence codes: IBA biological aspect of ancestor; IEA electronic annotation; ISS sequence or structural similarity

Genes annotated directly (7):
- CX3CR1 (C-X3-C motif chemokine receptor 1): involved in, ISS; IEA
- CXCL17 (C-X-C motif chemokine ligand 17): involved in, ISS; IEA
- GPR183 (G protein-coupled receptor 183): involved in, ISS; IBA; IEA
- GPR25 (G protein-coupled receptor 25): involved in, IEA
- PF4 (platelet factor 4): involved in, ISS
- PPIA (peptidylprolyl isomerase A): involved in, ISS
- SBDS (SBDS ribosome maturation factor): involved in, ISS; IEA

Further genes annotated to more specific terms (54):
- SRP54 (signal recognition particle 54)
- SLC12A2 (solute carrier family 12 member 2)
- DPEP1 (dipeptidase 1)
- CXCL10 (C-X-C motif chemokine ligand 10)
- CXADR (CXADR Ig-like cell adhesion molecule)
- CCL4 (C-C motif chemokine ligand 4)
- CYP7B1 (cytochrome P450 family 7 subfamily B member 1)
- CXCL3 (chemokine (C-X-C motif) ligand 3)
- CXCR1 (chemokine (C-X-C motif) receptor 1)
- IL17RC (interleukin 17 receptor C)
- TREM1 (triggering receptor expressed on myeloid cells 1)
- TRPM4 (transient receptor potential cation channel subfamily M member 4)
- S100A9 (S100 calcium binding protein A9)
- CCL3 (chemokine (C-C motif) ligand 3)
- PPIB (peptidylprolyl isomerase B)
- LOC112442293 (chemokine-like factor)
- S100A8 (S100 calcium binding protein A8)
- CXCL5 (chemokine (C-X-C motif) ligand 5)
- LOC504773 (regakine 1)
- CXCL11 (C-X-C motif chemokine ligand 11)
- TNFSF11 (TNF superfamily member 11)
- PIK3CA (phosphatidylinositol-4,5-bisphosphate 3-kinase catalytic subunit alpha)
- GPR15LG (G protein-coupled receptor 15 ligand)
- JAML (junction adhesion molecule like)
- ALOX5 (arachidonate 5-lipoxygenase)
- HMGB1 (high mobility group box 1)
- CCL2 (chemokine (C-C motif) ligand 2)
- CXCL13 (C-X-C motif chemokine ligand 13)
- CXCL16 (C-X-C motif chemokine ligand 16)
- PIKFYVE (phosphoinositide kinase, FYVE-type zinc finger containing)
- CXCL8 (C-X-C motif chemokine ligand 8)
- CCL5 (C-C motif chemokine ligand 5)
- CCL21 (C-C motif chemokine ligand 21)
- EDN2 (endothelin 2)
- CCL27 (C-C motif chemokine ligand 27)
- ITGB2 (integrin subunit beta 2)
- ANXA1 (annexin A1)
- CCL8 (chemokine (C-C motif) ligand 8)
- CXCL9 (C-X-C motif chemokine ligand 9)
- MSMP (microseminoprotein, prostate associated)
- CCL26 (C-C motif chemokine ligand 26)
- TRPM2 (transient receptor potential cation channel subfamily M member 2)
- PTN (pleiotrophin)
- GRO1 (chemokine (C-X-C motif) ligand 1 (melanoma growth stimulating activity, alpha))
- PPBP (pro-platelet basic protein)
- CCL11 (chemokine (C-C motif) ligand 11)
- SCG2 (secretogranin II)
- CXCL2 (chemokine (C-X-C motif) ligand 2)
- FLT1 (fms related receptor tyrosine kinase 1)
- CHGA (chromogranin A)
- P80343
- PTPRO (protein tyrosine phosphatase receptor type O)
- SYK (spleen associated tyrosine kinase)
- EDNRB (endothelin receptor type B)

GO term: leukocyte chemotaxis
The movement of a leukocyte in response to an external stimulus.
Identifier: GO:0030595
Synonyms: immune cell chemotaxis; leucocyte chemotaxis
Parent terms: is a leukocyte migration; is a cell chemotaxis
Child terms with annotated genes: leukocyte chemotaxis involved in inflammatory response (2); dendritic cell chemotaxis (4); monocyte chemotaxis (9); mast cell chemotaxis (1); macrophage chemotaxis (6); lymphocyte chemotaxis (13); granulocyte chemotaxis (41)
